# tolazamide

Organism: Homo sapiens
Source: DSigDB
Evidence: ChEMBL activity

Targets (2):
- EHMT2 (euchromatic histone lysine methyltransferase 2): Potency 39810.7 nM; Potency 11220.2 nM
- KDM4A (lysine demethylase 4A): Potency 56234.1 nM
